Organism: Homo sapiens
Source: miEAA, NPInter mature

microRNAs (103):
- hsa-miR-9-3p
- hsa-miR-629-3p
- hsa-miR-3163
- hsa-miR-548i
- hsa-miR-28-3p
- hsa-miR-302d-3p
- hsa-miR-302c-3p
- hsa-miR-92b-3p
- hsa-miR-4273
- hsa-miR-518c-3p
- hsa-miR-302b-3p
- hsa-miR-1825
- hsa-miR-548d-3p
- hsa-miR-615-3p
- hsa-miR-518a-3p
- hsa-miR-10a-3p
- hsa-miR-363-3p
- hsa-miR-19b-1-5p
- hsa-miR-7-2-3p
- hsa-miR-548e-3p
- hsa-miR-342-3p
- hsa-miR-148b-3p
- hsa-miR-652-3p
- hsa-miR-543
- hsa-miR-125b-2-3p
- hsa-miR-548c-3p
- hsa-miR-146a-3p
- hsa-miR-374a-3p
- hsa-miR-296-3p
- hsa-miR-499a-3p
- hsa-miR-549a-3p
- hsa-miR-548a-5p
- hsa-miR-553
- hsa-miR-128-3p
- hsa-miR-410-3p
- hsa-miR-548f-3p
- hsa-miR-625-3p
- hsa-miR-92a-1-5p
- hsa-miR-337-3p
- hsa-miR-450b-3p
- hsa-miR-377-3p
- hsa-miR-188-3p
- hsa-miR-548a-3p
- hsa-miR-22-3p
- hsa-miR-3127-5p
- hsa-miR-299-3p
- hsa-miR-527
- hsa-miR-130a-3p
- hsa-miR-210-3p
- hsa-miR-548o-3p
- hsa-miR-4279
- hsa-miR-532-3p
- hsa-miR-4286
- hsa-miR-1324
- hsa-miR-20a-3p
- hsa-miR-216a-3p
- hsa-miR-130b-3p
- hsa-miR-374b-3p
- hsa-miR-302f
- hsa-miR-559
- hsa-miR-3681-3p
- hsa-miR-421
- hsa-miR-9-5p
- hsa-miR-505-3p
- hsa-miR-551b-3p
- hsa-miR-29b-2-5p
- hsa-miR-200b-3p
- hsa-miR-518f-3p
- hsa-miR-493-5p
- hsa-miR-19a-3p
- hsa-miR-146b-5p
- hsa-miR-7-1-3p
- hsa-miR-512-3p
- hsa-miR-10b-3p
- hsa-miR-32-3p
- hsa-miR-548j-5p
- hsa-miR-1323
- hsa-miR-218-1-3p
- hsa-miR-548h-5p
- hsa-miR-451a
- hsa-miR-3143
- hsa-miR-520f-3p
- hsa-miR-548b-3p
- hsa-miR-384
- hsa-miR-3135a
- hsa-miR-25-3p
- hsa-miR-154-3p
- hsa-miR-216b-5p
- hsa-miR-1197
- hsa-miR-607
- hsa-miR-100-5p
- hsa-miR-548x-3p
- hsa-miR-548w
- hsa-miR-7153-5p
- hsa-miR-148a-3p
- hsa-miR-339-5p
- hsa-miR-448
- hsa-miR-367-3p
- hsa-miR-152-3p
- hsa-miR-486-3p
- hsa-miR-1299
- hsa-miR-34b-3p
- hsa-miR-485-3p

microRNA set: H2AFY
